monocytes
Homo sapiens, Harmonizome dataset GeneRIF Biological Term Annotations

Set type: biological term
Association: gene-biological term associations from literature-supported statements describing functions of genes
Measurement: association by literature curation

Genes (648):
ABCC1, ABCC11, ACE, ACO1, ACTN1, ADAM10, ADAM17, ADAMTS1, ADAMTS4, ADAMTS5, ADIPOQ, ADIPOR1, ADIPOR2, ADM, ADORA1, ADORA2A, ADORA2B, ADORA3, ADRA1A, AGER, AGPAT1, AGTR1, AHR, AICDA, AIF1,
AKAP13, AKR1B1, AKT1, ALCAM, ALOX12, ALOX15, ALOX5, ALOX5AP, ANGPT1, ANGPT2, ANXA2, ANXA5, ANXA6, AOC3, APCS, APOA4, APOBEC3A, APOBEC3C, APOBR, APOH, APOL1, APP, ARG1, ARHGEF7, ATF2,
ATG16L1, ATP9B, ATRN, AZU1, BAX, BCL2, BDKRB2, BDNF, BMP7, BSG, BST1, BTK, C3, C5AR1, CALR, CAMP, CAP1, CASP1, CASP3, CASP8, CASP9, CASR, CAV1, CCL11, CCL15,
CCL18, CCL2, CCL20, CCL22, CCL23, CCL25, CCL26, CCL3, CCL4, CCL5, CCN1, CCN2, CCR1, CCR2, CCR3, CCR5, CCR9, CD14, CD163, CD177, CD180, CD1A, CD1B, CD1C, CD1D,
CD209, CD274, CD276, CD28, CD300A, CD300C, CD300LF, CD33, CD36, CD38, CD4, CD40, CD40LG, CD44, CD46, CD47, CD55, CD59, CD68, CD69, CD7, CD80, CD83, CD86, CD8A,
CD9, CEBPA, CEBPB, CEL, CFB, CFTR, CHGA, CHGB, CHI3L1, CHIT1, CHRNA7, CLEC4E, CLEC7A, CLOCK, CLU, CR1, CREB1, CRP, CSF1, CSF1R, CSF2, CSF2RA, CSF2RB, CSF3, CSN1S1,
CST3, CTAG1B, CTNNB1, CTSE, CTSG, CX3CL1, CX3CR1, CXCL1, CXCL10, CXCL12, CXCL16, CXCL17, CXCL5, CXCL8, CXCR1, CXCR2, CXCR3, CXCR4, CXCR6, CYBA, CYBB, CYP1A1, CYP1B1, CYP27B1, CYP2C8,
CYP2J2, CYP3A4, CYP3A5, CYP3A7, CYSLTR1, CYSLTR2, DCD, DEFA1, DEFA3, DEFB103B, DEFB4A, DICER1, DPP4, DUSP1, DUSP10, DYSF, ECE1, EDN1, EDNRB, EGFR, EGR1, EIF2AK2, ELANE, ELP6, ENG,
ENO1, F11R, F2, F2R, F2RL1, F2RL2, F3, F7, F8, FABP4, FAS, FASLG, FCER1A, FCER1G, FCER2, FCGR1A, FCGR2A, FCGR2B, FCGR3A, FCGR3B, FCN1, FFAR2, FLNB, FLOT1, FLT1,
FN1, FOLR2, FOXO3, FOXP1, FOXP3, FPR2, FPR3, FURIN, GATA2, GCLC, GFI1, GJA4, GNLY, GPBAR1, GPR15, GPR183, GSK3A, GSK3B, GSR, H2AX, HAMP, HAVCR2, HDAC3, HEBP1, HGF,
HIF1A, HLA-B, HLA-DRB1, HLA-E, HLA-F, HLA-G, HMGB1, HMOX1, HNRNPD, HP, HRH2, HRH4, HSF1, HSP90B1, HSPA1A, HSPA1B, HSPB2, HSPD1, HSPG2, HTR2A, ICAM1, ID3, IDO1, IFN1@, IFNA1,
IFNA2, IFNB1, IFNG, IFNGR1, IFNGR2, IFNK, IFNL1, IFNL3, IGF1, IL10, IL12A, IL12B, IL13, IL15, IL16, IL17A, IL17D, IL18, IL19, IL1A, IL1B, IL1R1, IL1RN, IL2, IL21,
IL23A, IL27, IL2RA, IL3, IL31, IL31RA, IL33, IL33R, IL37, IL4, IL4R, IL5, IL6, IL6R, IL6ST, IL7, IL9, IL9R, INHBA, INS, IRAK1, IRAK3, IRAK4, IRF3, IRF5,
IRF8, IRGM, IRS2, ITGA2B, ITGAL, ITGAM, ITGAX, ITGB1, ITGB2, ITGB3, JAK2, JUN, KLF2, KLK1, KLRC1, KLRK1, KNG1, LAMP1, LBP, LCN2, LDHA, LEAP2, LEP, LGALS1, LGALS3,
LGALS9, LIF, LILRA2, LILRB1, LILRB2, LILRB3, LILRB4, LIPG, LPAR1, LPL, LRP1, LRP5, LTB4R, LTF, LY6E, LY96, MAFB, MAP2K1, MAP2K6, MAPK1, MAPK14, MAPK3, MAPK7, MAPK8, MBL2,
MCAM, MCL1, MED14, MET, MGAT5, MICA, MICB, MIF, MIR128-1, MIR128-2, MIR142, MIR146A, MIR146B, MIR155, MIR181A1, MIR199A1, MIR93, MMP1, MMP14, MMP2, MMP9, MNDA, MS4A2, MSR1, MTOR,
MUC16, MX1, MYD88, MYDGF, NAMPT, NCAM1, NCF1, NCF1C, NCF2, NCS1, NDRG2, NEU1, NEU3, NEU4, NEWENTRY, NFE2L2, NFKB1, NFKBIA, NFKBIZ, NGF, NLRP12, NLRP3, NOD1, NOD2, NOS1,
NOS2, NOS3, NOX1, NOX5, NPR1, NQO1, NR1H2, NR1H3, NR4A1, NR4A2, NR4A3, NRP1, NRP2, NTF3, NUCLEOLIN, OLR1, OPRL1, OPRM1, OSCAR, OSM, OXER1, P2RX7, P2RY2, P2RY6, PAEP,
PAFAH1B1, PARP1, PCSK5, PDCD1, PDE4B, PDGFB, PDGFRB, PECAM1, PF4, PGF, PI3, PIK3CD, PIK3CG, PINK1, PLA2G4A, PLA2G7, PLAT, PLAU, PLAUR, PLG, PLSCR1, PLXNA1, PLXNA2, PLXNA3, PNLIPRP2,
PON2, PPARD, PPARG, PPARGC1A, PPBP, PPIA, PPP3CA, PPRC1, PPT1, PRKCA, PRKCB, PRKCD, PRLR, PROC, PROCR, PRTN3, PSG1, PSMD4, PTEN, PTGDR2, PTGS1, PTGS2, PTN, PTPN22, PTPN6,
PTX3, PURA, PXN, PYY, RAC1, RALBP1, RAP1A, RAPGEF3, RASGRP4, RB1, RELA, RETN, RHOA, RIGI, RIPK3, RORA, RPS19, S100A12, S100A8, S100A9, S100B, S1PR2, S1PR3, S1PR5, SAA1,
SAMHD1, SDC2, SDC4, SECTM1, SELE, SELL, SELP, SELPLG, SEMA7A, SERPINA1, SERPINE1, SERPING1, SHC1, SHH, SIGIRR, SIGLEC1, SIGLEC7, SIRPA, SIRT1, SIRT3, SIRT6, SLAMF7, SLC11A1, SLC2A1, SLC2A3,
SLC2A5, SLC7A7, SLC8A1, SLC8A3, SLPI, SMAD2, SMAD3, SMAD4, SNRNP70, SOAT1, SOCS1, SOCS2, SOCS3, SOD1, SOD2, SORL1, SP1, SPI1, SPP1, SRGN, SSB, SST, ST3GAL5, STAT1, STAT3,
STAT5A, STAT6, STEAP4, STING1, TAC1, TBX21, TCF4, TEK, TET2, TF, TFPI, TGFB1, THBD, TICAM1, TIMP1, TIMP2, TIMP3, TLR1, TLR2, TLR3, TLR4, TLR5, TLR7, TLR8, TLR9,
TNF, TNFAIP3, TNFRSF10A, TNFRSF11A, TNFRSF11B, TNFRSF14, TNFRSF1A, TNFRSF1B, TNFRSF6B, TNFRSF9, TNFSF10, TNFSF11, TNFSF12, TNFSF13, TNFSF13B, TNFSF14, TNFSF15, TNFSF9, TNIP3, TRAF2, TRAF6, TREM1, TREM2, TRIB2, TRPV1,
TSC2, TSLP, TXN, TYROBP, UCP2, UPF1, UTS2R, VCAM1, VCAN, VEGFA, VIM, VIPR1, VIPR2, VNN2, WNT3A, WNT5A, XIAP, XRCC5, XRCC6, YBX1, YWHAZ, ZNF148, ZNF366
